acquired thrombocytopenia
Mus musculus, Alliance of Genome Resources disease annotations

Identifier: DOID:11126
Synonyms: secondary thrombocytopenia
Parent terms: is a thrombocytopenia
Evidence codes: IEA electronic annotation

Associated genes (14):
- Dpyd (dihydropyrimidine dehydrogenase): implicated via orthology, IEA based on DPYD (Hsa)
- Pf4 (platelet factor 4): marker via orthology, IEA based on Pf4 (Rno)
- Gstm2 (glutathione S-transferase, mu 2): implicated via orthology, IEA based on GSTM1 (Hsa)
- Fcgr3 (Fc receptor, IgG, low affinity III): implicated via orthology, IEA based on FCGR2A (Hsa)
- Abcc2 (ATP-binding cassette, sub-family C member 2): implicated via orthology, IEA based on ABCC2 (Hsa)
- Gstm6 (glutathione S-transferase, mu 6): implicated via orthology, IEA based on GSTM1 (Hsa)
- Fcgr2b (Fc receptor, IgG, low affinity IIb): implicated via orthology, IEA based on FCGR2A (Hsa)
- Pecam1 (platelet/endothelial cell adhesion molecule 1): implicated via orthology, IEA based on PECAM1 (Hsa)
- Il1a (interleukin 1 alpha): marker via orthology, IEA based on IL1A (Hsa)
- Gstm1 (glutathione S-transferase, mu 1): implicated via orthology, IEA based on GSTM1 (Hsa)
- Gstm3 (glutathione S-transferase, mu 3): implicated via orthology, IEA based on GSTM1 (Hsa)
- Fcgr4 (Fc receptor, IgG, low affinity IV): implicated via orthology, IEA based on FCGR3A (Hsa)
- Il1b (interleukin 1 beta): implicated via orthology, IEA based on IL1B (Hsa)
- Il10 (interleukin 10): implicated via orthology, IEA based on IL10 (Hsa)
